# Elevated expression in Lung Squamous Cell Carcinoma (TCGA) (cancer)

Organism: Homo sapiens
Source: Human Protein Atlas

Genes (155):
- ABCA13: (cancer enhanced, 9.1 pTPM)
- ABCA4: (cancer enhanced, 9.2 pTPM)
- ABCC5: (cancer enhanced, 108.5 pTPM)
- ACP7: (group enriched, 4.0 pTPM)
- ADAM23: (cancer enhanced, 58.8 pTPM)
- ADH7: (group enriched, 95.0 pTPM)
- AGER: (group enriched, 9.8 pTPM)
- AGTR2: (group enriched, 1.6 pTPM)
- AKR1B10: (cancer enhanced, 382.5 pTPM)
- AKR1C1: (cancer enhanced, 1045.3 pTPM)
- AKR1C2: (cancer enhanced, 964.1 pTPM)
- AKR1C3: (cancer enhanced, 603.4 pTPM)
- ALDH3A1: (cancer enhanced, 332.4 pTPM)
- ALOX15: (cancer enhanced, 13.2 pTPM)
- AMTN: (group enriched, 48.9 pTPM)
- ANXA8L1: (group enriched, 65.6 pTPM)
- AQP3: (group enriched, 216.3 pTPM)
- ARTN: (cancer enhanced, 31.0 pTPM)
- BNC1: (group enriched, 13.0 pTPM)
- CALML3: (group enriched, 362.2 pTPM)
- CAPNS2: (group enriched, 30.9 pTPM)
- CCDC190: (cancer enhanced, 10.7 pTPM)
- CCL26: (group enriched, 11.2 pTPM)
- CES1: (group enriched, 489.3 pTPM)
- CHRNA6: (cancer enhanced, 2.7 pTPM)
- CLCA2: (group enriched, 108.2 pTPM)
- CLDN20: (cancer enhanced, 1.6 pTPM)
- COX8C: (group enriched, 1.1 pTPM)
- CSN1S1: (group enriched, 6.2 pTPM)
- CSN3: (group enriched, 24.4 pTPM)
- CT45A1: (cancer enhanced, 17.4 pTPM)
- CT45A10: (cancer enhanced, 10.9 pTPM)
- CT45A3: (cancer enhanced, 10.6 pTPM)
- CT45A5: (cancer enhanced, 15.3 pTPM)
- CT45A7: (cancer enhanced, 1.5 pTPM)
- CT45A9 (cancer/testis antigen family 45 member A9): (cancer enhanced, 2.2 pTPM)
- CXCL13: (cancer enhanced, 120.6 pTPM)
- CYP26A1: (cancer enhanced, 3.7 pTPM)
- CYP4F11: (cancer enhanced, 52.0 pTPM)
- CYP4F3: (group enriched, 31.5 pTPM)
- DAPL1: (group enriched, 209.8 pTPM)
- DCC: (cancer enhanced, 1.3 pTPM)
- DENND2C (DENN domain containing 2C): (group enriched, 3.9 pTPM)
- DSC3: (group enriched, 69.0 pTPM)
- DSG3: (group enriched, 98.4 pTPM)
- EGFL6: (cancer enhanced, 20.7 pTPM)
- FAT2: (group enriched, 29.1 pTPM)
- FDCSP: (group enriched, 420.8 pTPM)
- FGFBP2: (group enriched, 60.0 pTPM)
- FOXN1 (forkhead box N1): (group enriched, 5.8 pTPM)
- GABRA5 (gamma-aminobutyric acid type A receptor subunit alpha5): (group enriched, 1.4 pTPM)
- GABRR1: (cancer enhanced, 2.0 pTPM)
- GBP6: (group enriched, 30.3 pTPM)
- GCLC: (cancer enhanced, 163.4 pTPM)
- GJB5: (group enriched, 37.7 pTPM)
- GPR50: (cancer enhanced, 2.0 pTPM)
- GPR87: (group enriched, 58.4 pTPM)
- GRHL3: (group enriched, 19.0 pTPM)
- HAS3: (cancer enhanced, 69.6 pTPM)
- HCAR3: (group enriched, 10.0 pTPM)
- HSPB3: (group enriched, 5.2 pTPM)
- HTR7: (group enriched, 2.5 pTPM)
- IGHD: (cancer enhanced, 112.8 pTPM)
- IGHG3: (cancer enhanced, 1536.4 pTPM)
- IGHV1-45: (group enriched, 20.4 pTPM)
- IGHV1-69D: (cancer enhanced, 576.9 pTPM)
- IGHV4-30-2: (cancer enhanced, 128.0 pTPM)
- IGHV5-10-1: (cancer enhanced, 180.6 pTPM)
- IGKV1-6: (cancer enhanced, 158.8 pTPM)
- IGKV1-9: (cancer enhanced, 280.2 pTPM)
- IGKV1D-37: (cancer enhanced, 10.4 pTPM)
- IGKV2D-24: (cancer enhanced, 12.4 pTPM)
- IGKV2D-40: (cancer enhanced, 64.6 pTPM)
- IGKV6D-21: (cancer enhanced, 41.5 pTPM)
- IGLJ2: (cancer enhanced, 331.3 pTPM)
- IGLJ3: (cancer enhanced, 488.0 pTPM)
- IGLV1-44: (cancer enhanced, 311.0 pTPM)
- IGLV2-33: (cancer enhanced, 2.2 pTPM)
- IGLV3-22: (cancer enhanced, 3.8 pTPM)
- IGLV3-32: (cancer enhanced, 1.0 pTPM)
- IGLV4-3: (cancer enhanced, 9.8 pTPM)
- IGLV5-37: (cancer enhanced, 8.0 pTPM)
- IL1A: (group enriched, 11.1 pTPM)
- IL36G (interleukin 36 gamma): (group enriched, 21.3 pTPM)
- IL40: (cancer enhanced, 1.0 pTPM)
- IRS4: (cancer enhanced, 2.8 pTPM)
- IRX4: (group enriched, 5.2 pTPM)
- JAKMIP2: (group enriched, 4.5 pTPM)
- JAKMIP3: (cancer enhanced, 1.0 pTPM)
- KRT13: (group enriched, 729.6 pTPM)
- KRT15 (keratin 15): (cancer enhanced, 787.7 pTPM)
- KRT24: (group enriched, 6.5 pTPM)
- KRT31: (cancer enriched, 6.9 pTPM)
- KRTAP3-1 (keratin associated protein 3-1): (group enriched, 1.4 pTPM)
- LYLDT1: (group enriched, 1.8 pTPM)
- LYPD3: (group enriched, 138.8 pTPM)
- MAGEA1: (cancer enhanced, 12.1 pTPM)
- MAGEA11: (cancer enhanced, 8.8 pTPM)
- MAGEA4: (cancer enhanced, 94.8 pTPM)
- MAGEA9: (cancer enhanced, 6.7 pTPM)
- MAGEA9B (MAGE family member A9B): (cancer enhanced, 25.5 pTPM)
- ME1: (cancer enhanced, 41.9 pTPM)
- MMP10 (matrix metallopeptidase 10): (group enriched, 122.0 pTPM)
- MPPED1: (cancer enhanced, 2.4 pTPM)
- NKAIN2: (cancer enhanced, 5.3 pTPM)
- NOS2: (group enriched, 15.9 pTPM)
- NPBWR1: (cancer enhanced, 2.2 pTPM)
- NPPC: (cancer enhanced, 10.6 pTPM)
- NPSR1: (group enriched, 2.3 pTPM)
- NR0B1: (cancer enhanced, 11.6 pTPM)
- NTS: (cancer enhanced, 482.3 pTPM)
- OTOP3: (cancer enhanced, 2.3 pTPM)
- PAK5: (group enriched, 1.2 pTPM)
- PCYT1B: (group enriched, 2.4 pTPM)
- PENK: (cancer enhanced, 34.1 pTPM)
- PKP1: (group enriched, 237.5 pTPM)
- PRB3: (group enriched, 2.2 pTPM)
- PRB4: (cancer enhanced, 2.3 pTPM)
- PTHLH: (cancer enhanced, 231.9 pTPM)
- RAET1L: (group enriched, 15.2 pTPM)
- RASSF9: (cancer enhanced, 9.5 pTPM)
- RIPPLY2: (group enriched, 2.5 pTPM)
- S100A2: (group enriched, 2517.4 pTPM)
- S1PR5: (group enriched, 15.0 pTPM)
- SCGB1A1: (group enriched, 369.9 pTPM)
- SCN9A: (cancer enhanced, 4.4 pTPM)
- SERPINB12: (group enriched, 5.9 pTPM)
- SERPINB13: (cancer enhanced, 41.3 pTPM)
- SERPINB2: (group enriched, 29.6 pTPM)
- SFTPA1: (group enriched, 520.0 pTPM)
- SFTPA2: (group enriched, 772.0 pTPM)
- SFTPC: (group enriched, 677.7 pTPM)
- SFTPD: (group enriched, 70.2 pTPM)
- SLC35G1: (cancer enhanced, 7.7 pTPM)
- SLC5A7: (cancer enhanced, 1.1 pTPM)
- SLC6A15: (group enriched, 6.5 pTPM)
- SOHLH1: (group enriched, 10.6 pTPM)
- SOST: (group enriched, 17.4 pTPM)
- SOX2: (cancer enhanced, 120.1 pTPM)
- SOX21: (cancer enhanced, 12.7 pTPM)
- SPOCK3: (group enriched, 4.3 pTPM)
- SPRR2F: (group enriched, 31.6 pTPM)
- SRXN1: (cancer enhanced, 180.4 pTPM)
- STAR: (cancer enhanced, 5.6 pTPM)
- STATH: (cancer enhanced, 1.0 pTPM)
- TENM2: (group enriched, 8.4 pTPM)
- TMPRSS11A: (group enriched, 13.2 pTPM)
- TMPRSS11D: (group enriched, 18.7 pTPM)
- TMPRSS11F: (group enriched, 1.9 pTPM)
- TP63: (group enriched, 172.2 pTPM)
- UGT1A7: (group enriched, 54.1 pTPM)
- UGT2A1: (cancer enhanced, 4.8 pTPM)
- UPK1B: (cancer enhanced, 123.7 pTPM)
- USH1G: (cancer enhanced, 2.7 pTPM)
- WNT3A: (cancer enhanced, 3.0 pTPM)
